Organism: Xenopus tropicalis
Source: Gene Ontology annotations
Aspect: biological process
Evidence codes: IBA biological aspect of ancestor

Genes annotated directly: involved in, IBA (4):
pltp, cptp, gltpd2, gltp

Further genes annotated to more specific terms (2):
- cert1
- plekha8 (pleckstrin homology domain containing A8)

GO term: ceramide transport
The directed movement of ceramides into, out of or within a cell, or between cells, by means of some agent such as a transporter or pore. Ceramides are a class of lipid composed of sphingosine linked to a fatty acid.
Identifier: GO:0035627
Parent terms: is a lipid transport; is a nitrogen compound transport
Child terms with annotated genes: ER to Golgi ceramide transport (2); ceramide 1-phosphate transport (1)
